Organism: Homo sapiens
Source: Enrichr library Rummagene signatures
Set type: gene sets mined from supplementary tables of open-access papers
Resource: https://rummagene.com/

Labelled up (199):
CRYAB, IKZF4, PLCL1, KAZALD1, NBEA, SLC6A15, CISH, SULT1A2, BEST1, SLC15A2, EGR1, TMTC2, FAM110C, RHOJ, CLEC14A, IGDCC4, UPP1, TSPAN8, SBF2, NUDT10, HACD4, MAPK12, REPS2, IGF2BP2, WTIP,
FSCN1, NKX2-3, UNC13B, TLCD4, CDKN1C, FHL1, CD74, NCKAP1, MPDZ, JAM2, PDGFC, CBR3, LGR4, NR3C2, PLAGL1, CPLX2, EHD3, TRIB3, CLU, SELENOM, KLRD1, RYK, AQP1, SMAGP, UNC45B,
PLK2, PWWP3B, ITSN1, SQOR, AHSP, FADS3, SULT1A3, CHCHD7, CARD10, PDZK1IP1, TCF7L1, GDA, POU2AF1, SDC4, PROS1, MYH10, HIF3A, ZG16, ABCA5, AMPD3, INHA, GNAI1, FAP, SH3YL1, NUPR1,
EPAS1, GSTT1, ANKRD33B, NR1I3, RIPPLY3, VWF, KLF1, WFDC2, BANK1, JCHAIN, TINAGL1, OBSL1, NUDT11, ST3GAL6, TRPC6, GHR, KRT8, VNN1, MBOAT2, MLLT3, PRKCB, NEO1, PPP1R16B, CTSH, SULT1A4,
VPREB1, SLC16A2, HOXB5, GPRIN2, CLIP3, AHNAK, SULT1A1, RNF208, HOPX, TGM2, LANCL3, ZFP37, KRT7, DIXDC1, GIMAP4, SDC2, ALDH1A1, TENT5C, RORA, SFRP1, PDE2A, ENAH, JAM3, OSGIN1, NRK,
PYGM, IGF2R, CLEC1A, BEX4, SHROOM3, PGR, PRNP, IL7R, MEIS2, CAVIN2, NINL, TRIM47, PRKD1, PREX2, CHD7, PKP2, EXPH5, ECSCR, NTF4, PDGFD, EVC, TNS2, RUNX1T1, SOCS2, OBSCN,
IGF1, KLHL4, CLDN5, MYH6, CALML4, RARB, SPIRE1, PFN2, PTPN14, NDRG4, TRAF1, SEMA7A, SEMA4F, NDN, STOX2, PTK2, PORCN, LDHD, KLHL13, CLCA1, NXPE2, APBB1, FAM171B, PLXDC2, PRR15,
CD38, ACP3, ERMAP, RTKN, ADGRG2, CTNNAL1, IL4, AK1, TULP3, LHCGR, FGD5, RHBDF1, ART4, SLAMF1, PDK4, SCRN1, CPNE8, IRF6, PABPC4L, EVC2, NXPE4, COQ8A, FSTL1, CORO2B

Gene list: PMC9795334-mmc3.xlsx-Sheet1-HSC Vs MPP UP
Study: PMC9795334
